# snoRNA binding

Organism: Homo sapiens
Source: Harmonizome dataset GO Molecular Function Annotations 2023
Set type: molecular function
Association: gene-molecular function associations from curated gene annotations
Measurement: association by literature curation

Interacting selectively and non-covalently with small nucleolar RNA. (Gene Ontology, GO_0030515)

Genes (32):
- BMS1 (BMS1 ribosome biogenesis factor)
- BYSL (bystin like)
- CNGB1 (cyclic nucleotide gated channel subunit beta 1)
- DDX21 (DExD-box helicase 21)
- DHX37 (DEAH-box helicase 37)
- DKC1 (dyskerin pseudouridine synthase 1)
- HEATR1 (HEAT repeat containing 1)
- IGF2BP3 (insulin like growth factor 2 mRNA binding protein 3)
- ISG20 (interferon stimulated exonuclease gene 20)
- NHP2 (NHP2 ribonucleoprotein)
- NOP10 (NOP10 ribonucleoprotein)
- NOP14 (NOP14 nucleolar protein)
- NOP56 (NOP56 ribonucleoprotein)
- NOP58 (NOP58 ribonucleoprotein)
- NUDT1 (nudix hydrolase 1)
- NUDT16 (nudix hydrolase 16)
- NUDT16L1 (nudix hydrolase 16 like 1)
- NUDT4 (nudix hydrolase 4)
- NUDT5 (nudix hydrolase 5)
- NUDT7 (nudix hydrolase 7)
- NUFIP1 (nuclear FMR1 interacting protein 1)
- PRKDC (protein kinase, DNA-activated, catalytic subunit)
- RRP9 (ribosomal RNA processing 9, U3 small nucleolar RNA binding protein)
- SDE2 (spliceosome associated SDE2)
- SNU13 (small nuclear ribonucleoprotein 13)
- SPPL2B (signal peptide peptidase like 2B)
- TBL3 (transducin beta like 3)
- TSR1 (TSR1 ribosome maturation factor)
- UTP25 (UTP25 small subunit processome component)
- UTP6 (UTP6 small subunit processome component)
- WDR3 (WD repeat domain 3)
- XRCC5 (X-ray repair cross complementing 5)

Link: http://amigo.geneontology.org/amigo/term/GO:0030515
